Prolonged QT interval
Homo sapiens, Human Phenotype Ontology gene annotations

Increased time between the start of the Q wave and the end of the T wave as measured by the electrocardiogram (EKG).

Identifier: HP:0001657
Synonyms: Long QT syndrome; Prolong qt interval on ekg
Parent terms: is a Abnormal QT interval
Child terms with annotated genes: Prolonged QTc interval (29)

Genes with this phenotype in their diseases (40):
- ACADVL (acyl-CoA dehydrogenase very long chain): Very long chain acyl-CoA dehydrogenase deficiency (ORPHA:26793, very rare)
- ALG10B (ALG10 alpha-1,2-glucosyltransferase B): long QT syndrome 2 (OMIM:613688, 4/4)
- ANK2 (ankyrin 2): cardiac arrhythmia, ankyrin-B-related (OMIM:600919, 4/25)
- BPTF (bromodomain PHD finger transcription factor): 17q24.2 microdeletion syndrome (ORPHA:529962, occasional)
- CACNA1C (calcium voltage-gated channel subunit alpha1 C): neurodevelopmental disorder with hypotonia, language delay, and skeletal defects with or without seizures (OMIM:620029, 2/19); Timothy syndrome (OMIM:601005, 17/17)
- CACNA1S (calcium voltage-gated channel subunit alpha1 S): Thyrotoxic periodic paralysis (ORPHA:79102, occasional)
- CALM1 (calmodulin 1): long QT syndrome 14 (OMIM:616247)
- CAV3 (caveolin 3): long QT syndrome 9 (OMIM:611818, 6/6)
- CAVIN1 (caveolae associated protein 1): congenital generalized lipodystrophy type 4 (OMIM:613327)
- CLCNKB (chloride voltage-gated channel Kb): Gitelman syndrome (ORPHA:358, frequent)
- DNAJC19 (DnaJ heat shock protein family (Hsp40) member C19): 3-methylglutaconic aciduria type 5 (OMIM:610198, 6/18); Dilated cardiomyopathy with ataxia (ORPHA:66634, frequent)
- DPAGT1 (dolichyl-phosphate N-acetylglucosaminephosphotransferase 1): DPAGT1-CDG (ORPHA:86309, occasional)
- GABRA3 (gamma-aminobutyric acid type A receptor subunit alpha3): Thyrotoxic periodic paralysis (ORPHA:79102, occasional)
- GMPPB (GDP-mannose pyrophosphorylase B): muscular dystrophy-dystroglycanopathy type B14 (OMIM:615351, 1/4)
- GNAS (GNAS complex locus): Pseudohypoparathyroidism type 1B (ORPHA:94089, occasional); Pseudohypoparathyroidism type 1A (ORPHA:79443, occasional); Pseudohypoparathyroidism type 1C (ORPHA:79444, occasional)
- GPC3 (glypican 3): Simpson-Golabi-Behmel syndrome (ORPHA:373, frequent)
- GPC4 (glypican 4): Simpson-Golabi-Behmel syndrome (ORPHA:373, frequent)
- HADH (hydroxyacyl-CoA dehydrogenase): Hyperinsulinism due to short chain 3-hydroxylacyl-CoA dehydrogenase deficiency (ORPHA:71212, very rare)
- KCND3 (potassium voltage-gated channel subfamily D member 3): Brugada syndrome 9 (OMIM:616399, 1/2)
- KCNE1 (potassium voltage-gated channel subfamily E regulatory subunit 1): Jervell and Lange-Nielsen syndrome 2 (OMIM:612347, 1/1)
- KCNE2 (potassium voltage-gated channel subfamily E regulatory subunit 2): long QT syndrome 6 (OMIM:613693)
- KCNH2 (potassium voltage-gated channel subfamily H member 2): long QT syndrome 2 (OMIM:613688, 4/4)
- KCNJ18 (potassium inwardly rectifying channel subfamily J member 18): Thyrotoxic periodic paralysis (ORPHA:79102, occasional)
- KCNJ2 (potassium inwardly rectifying channel subfamily J member 2): Andersen-Tawil syndrome (OMIM:170390); Andersen-Tawil syndrome (ORPHA:37553, frequent)
- KCNJ5 (potassium inwardly rectifying channel subfamily J member 5): Familial hyperaldosteronism type III (ORPHA:251274, occasional); Andersen-Tawil syndrome (ORPHA:37553, frequent)
- KCNQ1 (potassium voltage-gated channel subfamily Q member 1): long QT syndrome 1 (OMIM:192500); Jervell and Lange-Nielsen syndrome 1 (OMIM:220400)
- LMNA (lamin A/C): familial partial lipodystrophy, Dunnigan type (OMIM:151660, 1/6)
- PHOX2B (paired like homeobox 2B): Hirschsprung disease-ganglioneuroblastoma syndrome (ORPHA:2151, very frequent)
- PSMD12 (proteasome 26S subunit, non-ATPase 12): 17q24.2 microdeletion syndrome (ORPHA:529962, occasional)
- RYR1 (ryanodine receptor 1): Exercise-induced malignant hyperthermia (ORPHA:466650, occasional)
- SCN4B (sodium voltage-gated channel beta subunit 4): long QT syndrome 10 (OMIM:611819)
- SCN5A (sodium voltage-gated channel alpha subunit 5): sick sinus syndrome 1 (OMIM:608567)
- SLC12A3 (solute carrier family 12 member 3): Gitelman syndrome (OMIM:263800); Gitelman syndrome (ORPHA:358, frequent)
- SLC6A8 (solute carrier family 6 member 8): creatine transporter deficiency (OMIM:300352, 7/18)
- SRY (sex determining region Y): 45,X/46,XY mixed gonadal dysgenesis (ORPHA:1772, occasional)
- STX16 (syntaxin 16): Pseudohypoparathyroidism type 1B (ORPHA:94089, occasional)
- TANGO2 (transport and golgi organization 2 homolog): Recurrent metabolic encephalomyopathic crises-rhabdomyolysis-cardiac arrhythmia-intellectual disability syndrome (ORPHA:480864, frequent)
- TECRL (trans-2,3-enoyl-CoA reductase like): catecholaminergic polymorphic ventricular tachycardia 3 (OMIM:614021, 3/3)
- TNNT2 (troponin T2, cardiac type): dilated cardiomyopathy 1D (OMIM:601494, 3/20)
- TRPM4 (transient receptor potential cation channel subfamily M member 4): progressive familial heart block type IB (OMIM:604559, 6/71)

Genes in whose patients this phenotype was looked for and not seen (1):
- TRDN (triadin): catecholaminergic polymorphic ventricular tachycardia 5 (OMIM:615441, 0/3)

Further genes annotated to more specific terms (18):
CALM2 FBN1 CALM3 SNTA1 FLNC GYS1 SVIL MECP2 AKAP9 KCNA5 NRAP ADAMTS17 HCN4 TNNI3K ADAMTS10 TAFAZZIN ALPK3 LTBP2
